positive regulation of natural killer cell proliferation
Homo sapiens, Gene Ontology annotations

Any process that activates or increases the frequency, rate or extent of natural killer cell proliferation.

Identifier: GO:0032819
Synonyms: positive regulation of NK cell proliferation; up regulation of natural killer cell proliferation; up-regulation of natural killer cell proliferation; upregulation of natural killer cell proliferation
Parent terms: is a positive regulation of natural killer cell activation; is a regulation of natural killer cell proliferation; is a positive regulation of lymphocyte proliferation
Regulates: positively regulates natural killer cell proliferation
Aspect: biological process
Evidence codes: IDA direct assay; IEA electronic annotation; TAS traceable author statement

Genes annotated directly (10):
- FCGR3A (Fc gamma receptor IIIa): involved in, IDA PMID:9916693
- FLT3LG (fms related receptor tyrosine kinase 3 ligand): involved in, IEA
- HLA-E (major histocompatibility complex, class I, E): involved in, IDA PMID:30134159
- IL12A (interleukin 12A): involved in, IDA PMID:19088061
- IL12B (interleukin 12B): involved in, IDA PMID:19088061
- IL12RB1 (interleukin 12 receptor subunit beta 1): involved in, IDA PMID:19088061
- IL12RB2 (interleukin 12 receptor subunit beta 2): involved in, IDA PMID:19088061
- IL18 (interleukin 18): involved in, IDA PMID:19088061
- IL23A (interleukin 23 subunit alpha): involved in, IDA PMID:19088061
- IL23R (interleukin 23 receptor): involved in, TAS PMID:19088061

Complexes and other annotated entities (2):
- Interleukin-12-receptor ligand complex: involved in, IDA PMID:19088061
- Interleukin-12 complex: involved in, IDA PMID:19088061
